Organism: Homo sapiens
Source: GenCC gene-disease validity submissions

Genes (1):
- CENPF (centromere protein F): strong (autosomal recessive, Genomics England PanelApp); strong (autosomal recessive, Illumina) PMID:7542657 PMID:25564561; strong (autosomal recessive, Labcorp Genetics (formerly Invitae)) PMID:205648 PMID:234880; supportive (autosomal recessive, Orphanet) PMID:25564561; 2 more

Disease: Stromme syndrome
Identifier: MONDO:0009477
